Set: PMC7689163-mmc4.xlsx-Cluster2vs3-TP53 3 773 TP53
Species: Homo sapiens
Database: Enrichr library Rummagene transcription factors
Study: PMC7689163
Set type: gene sets mined from supplementary tables of open-access papers
Resource: https://rummagene.com/

Genes (264):
ABCC2, ACTB, ADA, AKT3, ALDH1A3, ALDOA, APP, ARHGEF4, ARL6IP1, ARRB1, ARRB2, ASF1B, ATAD2, ATL3, AURKA, AURKB, BCL2L11, BIK, BOK, BRCA2, BTG1, BUB1B, CALU, CARD10, CARHSP1,
CASP3, CCNA2, CCNB1, CCNB2, CCNE1, CCNE2, CCNF, CD81, CDC20, CDC25B, CDC34, CDC6, CDC7, CDK1, CDK2, CDKN1A, CDKN2D, CDT1, CFLAR, CHEK1, CKAP2, CKS1B, CKS2, CLIC4, CMBL,
COQ4, CSRP1, CTIF, DBF4, DCK, DDIAS, DDIT3, DDIT4L, DEK, DHFR, DHFR2, DLGAP5, DNAJC11, DNMT1, DNMT3A, DSTN, DTYMK, DUSP1, DUT, E2F1, E2F2, E2F5, EBAG9, EGR2, EIF2B1,
ELK4, EZH2, FAM3C, FANCI, FAT1, FBL, FDFT1, FDXR, FEN1, FIGNL1, FKBP1B, FOS, FOXM1, FXYD3, GABPA, GADD45B, GAPDH, GATM, GLS2, GMNN, GPD1, GPR157, GPR160, GPX3, GRB2,
GSN, GSR, GSTP1, GTSE1, H2AX, H2AZ1, HBEGF, HJURP, HMGB2, ID2, IDH1, IFI30, IGF1R, IGF2BP2, INPP4A, ITGB5, JUN, KCNJ2, KCNN4, KIF22, KIT, KMT2D, KNTC1, LBR, LDLR,
MAD1L1, MAD2L1, MAFB, MAP4, MAPK12, MAPK6, MCM2, MCM3, MCM4, MCM5, MCM6, MCM7, MIS18A, MKI67, MPDZ, MSH2, MTF2, MVK, MVP, MYBL1, MYH10, MYL4, MYO10, NCAPD3, NCAPH,
NEK2, NFKB2, NOL3, NOTCH1, NPHP4, NPTX1, NUPR1, OAT, OMA1, ORAI2, OSGIN1, PAICS, PALLD, PCBP4, PCNA, PDGFA, PDLIM5, PDP1, PDS5A, PERP, PFKFB1, PHLDA1, PIK3CB, PIK3CD, PLK2,
PMS2, POLA1, POLD1, POLD2, PPM1D, PRC1, PRELID1, PRIM1, PTPN6, PTTG1, PTTG2, PTTG3P, RAB5A, RACGAP1, RAD51, RAD51AP1, RALY, RAMP2, RAN, RANGAP1, RB1, RBBP7, RBL1, RBM3, RBPJ,
RECQL4, RELA, RFC1, RFC3, RFC4, RGS12, RLIM, RPE, RPEL1, RPS6KA1, RRM1, RRM2, SAT1, SERPING1, SESN1, SH3BP4, SIRT1, SIVA1, SKP2, SLC37A3, SMARCB1, SMC2, SMC4, SNAI2, SPC25,
SPDL1, SPHK2, SRF, SRSF3, SUMO1, TAGLN2, TANK, TCF7L2, TFAM, TFB1M, THBS1, TMEM43, TNFAIP8, TNFSF10, TOP2B, TP53, TPM3, TRAF4, TSPO, TUBB, TULP4, TYMS, UBE2B, UBE2T, UHRF1,
VCL, VEGFB, VRK1, WDHD1, WEE1, WNT5B, XPNPEP1, XPO1, YBX1, YWHAH, ZEB1, ZFP36, ZFP36L1, ZNF365
